Organism: Drosophila melanogaster
Source: Alliance of Genome Resources disease annotations
Evidence codes: IEA electronic annotation

Associated genes (1):
- Pop1 (POP1 ribonuclease P/MRP subunit): implicated via orthology, IEA based on POP1 (Hsa)

Disease: anauxetic dysplasia 2
A spondyloepimetaphyseal dysplasia that is has material basis in homozygous or compound heterozygous mutation in the POP1 gene on chromosome 8q22.
Identifier: DOID:0080962
Synonyms: ANXD2; POP1-RELATED CONDITION
Parent terms: is a autosomal recessive disease; is a anauxetic dysplasia
